Organism: Homo sapiens
Source: Human Phenotype Ontology gene annotations

Genes with this phenotype in their diseases (89):
- ABCC8 (ATP binding cassette subfamily C member 8): type 2 diabetes mellitus (OMIM:125853)
- ADCY3 (adenylate cyclase 3): body mass index quantitative trait locus 19 (OMIM:617885, 1/4)
- AIP (AHR interacting HSP90 co-chaperone): Acromegaly (ORPHA:963, frequent)
- AKT2 (AKT serine/threonine kinase 2): type 2 diabetes mellitus (OMIM:125853); AKT2-related familial partial lipodystrophy (ORPHA:79085, obligate)
- ALMS1 (ALMS1 centrosome and basal body associated protein): Alström syndrome (ORPHA:64, very frequent)
- ARL6 (ARF like GTPase 6): Bardet-Biedl syndrome (ORPHA:110, occasional); Bardet-Biedl syndrome 1 (OMIM:209900, 1/1)
- BBIP1 (BBSome interacting protein 1): Bardet-Biedl syndrome (ORPHA:110, occasional)
- BBS1 (Bardet-Biedl syndrome 1): Bardet-Biedl syndrome (ORPHA:110, occasional); Bardet-Biedl syndrome 1 (OMIM:209900, 1/1)
- BBS10 (Bardet-Biedl syndrome 10): Bardet-Biedl syndrome (ORPHA:110, occasional)
- BBS12 (Bardet-Biedl syndrome 12): Bardet-Biedl syndrome (ORPHA:110, occasional)
- BBS2 (Bardet-Biedl syndrome 2): Bardet-Biedl syndrome (ORPHA:110, occasional)
- BBS4 (Bardet-Biedl syndrome 4): Bardet-Biedl syndrome (ORPHA:110, occasional)
- BBS5 (Bardet-Biedl syndrome 5): Bardet-Biedl syndrome (ORPHA:110, occasional)
- BBS7 (Bardet-Biedl syndrome 7): Bardet-Biedl syndrome (ORPHA:110, occasional)
- BBS9 (Bardet-Biedl syndrome 9): Bardet-Biedl syndrome (ORPHA:110, occasional)
- BLM (BLM RecQ like helicase): Bloom syndrome (ORPHA:125, frequent)
- BSCL2 (BSCL2 lipid droplet biogenesis associated, seipin): Progressive encephalopathy-severe neurodegeneration-lipodystrophy syndrome (ORPHA:363400, very frequent)
- CAV1 (caveolin 1): congenital generalized lipodystrophy type 3 (OMIM:612526); partial lipodystrophy, congenital cataracts, and neurodegeneration syndrome (OMIM:606721, 1/3)
- CAVIN1 (caveolae associated protein 1): congenital generalized lipodystrophy type 4 (OMIM:613327)
- CCDC28B (coiled-coil domain containing 28B): Bardet-Biedl syndrome 1 (OMIM:209900, 1/1)
- CD4 (CD4 molecule): Whipple disease (ORPHA:3452, occasional)
- CEP19 (centrosomal protein 19): Bardet-Biedl syndrome (ORPHA:110, occasional); obesity due to CEP19 deficiency (OMIM:615703)
- CEP290 (centrosomal protein 290): Bardet-Biedl syndrome (ORPHA:110, occasional)
- CFAP418 (cilia and flagella associated protein 418): Bardet-Biedl syndrome (ORPHA:110, occasional)
- CLCNKB (chloride voltage-gated channel Kb): Gitelman syndrome (ORPHA:358, occasional)
- CYP19A1 (cytochrome P450 family 19 subfamily A member 1): Aromatase deficiency (ORPHA:91, frequent)
- DBH (dopamine beta-hydroxylase): Dopamine beta-hydroxylase deficiency (ORPHA:230, very rare)
- ENPP1 (ectonucleotide pyrophosphatase/phosphodiesterase 1): type 2 diabetes mellitus (OMIM:125853)
- ERCC6 (ERCC excision repair 6, chromatin remodeling factor): cerebrooculofacioskeletal syndrome 1 (OMIM:214150, 1/3)
- GCK (glucokinase): type 2 diabetes mellitus (OMIM:125853)
- GPD2 (glycerol-3-phosphate dehydrogenase 2): type 2 diabetes mellitus (OMIM:125853)
- GPR101 (G protein-coupled receptor 101): Acromegaly (ORPHA:963, frequent)
- GRB10 (growth factor receptor bound protein 10): Silver-Russell syndrome due to maternal uniparental disomy of chromosome 7 (ORPHA:96182, occasional)
- HMGA1 (high mobility group AT-hook 1): type 2 diabetes mellitus (OMIM:125853)
- HNF1A (HNF1 homeobox A): type 2 diabetes mellitus (OMIM:125853)
- HNF1B (HNF1 homeobox B): type 2 diabetes mellitus (OMIM:125853)
- HNF4A (hepatocyte nuclear factor 4 alpha): type 2 diabetes mellitus (OMIM:125853)
- HSD11B1 (hydroxysteroid 11-beta dehydrogenase 1): cortisone reductase deficiency 2 (OMIM:614662, 1/2)
- IFT172 (intraflagellar transport 172): Bardet-Biedl syndrome (ORPHA:110, occasional)
- IFT27 (intraflagellar transport 27): Bardet-Biedl syndrome (ORPHA:110, occasional)
- IFT74 (intraflagellar transport 74): Bardet-Biedl syndrome (ORPHA:110, occasional)
- IGF1: Growth delay due to insulin-like growth factor type 1 deficiency (ORPHA:73272, very frequent)
- IGF2BP2: type 2 diabetes mellitus (OMIM:125853)
- IL6 (interleukin 6): type 2 diabetes mellitus (OMIM:125853)
- INSR: Donohue syndrome (ORPHA:508, very frequent); insulin-resistance syndrome type A (OMIM:610549, 1/1); Rabson-Mendenhall syndrome (ORPHA:769, frequent); 1 more
- IRF4 (interferon regulatory factor 4): Whipple disease (ORPHA:3452, occasional)
- IRS1: type 2 diabetes mellitus (OMIM:125853)
- IRS2: type 2 diabetes mellitus (OMIM:125853)
- KCNJ11 (potassium inwardly rectifying channel subfamily J member 11): type 2 diabetes mellitus (OMIM:125853)
- LEMD2 (LEM domain nuclear envelope protein 2): Marbach-Rustad progeroid syndrome (OMIM:619322, 1/2)
- LIPC (lipase C, hepatic type): type 2 diabetes mellitus (OMIM:125853)
- LIPE (lipase E, hormone sensitive type): LIPE-related familial partial lipodystrophy (ORPHA:435660, obligate); LIPE-related familial partial lipodystrophy (OMIM:615980)
- LMNA (lamin A/C): Hutchinson-Gilford progeria syndrome (ORPHA:740, frequent); Mandibuloacral dysplasia with type A lipodystrophy (ORPHA:90153, frequent); Autosomal semi-dominant severe lipodystrophic laminopathy (ORPHA:280365, very frequent); 3 more
- LMNB2 (lamin B2): Acquired partial lipodystrophy (ORPHA:79087, occasional)
- LZTFL1 (leucine zipper transcription factor like 1): Bardet-Biedl syndrome (ORPHA:110, occasional)
- MAPK8IP1 (mitogen-activated protein kinase 8 interacting protein 1): type 2 diabetes mellitus (OMIM:125853)
- MFN2 (mitofusin 2): Multiple symmetric lipomatosis (ORPHA:2398, frequent)
- MKKS (MKKS centrosomal shuttling protein): Bardet-Biedl syndrome (ORPHA:110, occasional)
- MKS1 (MKS transition zone complex subunit 1): Bardet-Biedl syndrome (ORPHA:110, occasional)
- MTNR1B (melatonin receptor 1B): type 2 diabetes mellitus (OMIM:125853)
- NEUROD1 (neuronal differentiation 1): type 2 diabetes mellitus (OMIM:125853)
- NPHP1 (nephrocystin 1): Bardet-Biedl syndrome (ORPHA:110, occasional)
- NSMCE2 (NSE2 SUMO ligase component of SMC5/6 complex): Seckel syndrome 10 (OMIM:617253, 2/2)
- PAX4 (paired box 4): type 2 diabetes mellitus (OMIM:125853); diabetic ketoacidosis (OMIM:612227)
- PCYT1A (phosphate cytidylyltransferase 1A, choline): Congenital Generalized Lipodystrophy Type 5 (OMIM:620680, 2/2)
- PDX1 (pancreatic and duodenal homeobox 1): type 2 diabetes mellitus (OMIM:125853)
- PHLDB1 (pleckstrin homology like domain family B member 1): osteogenesis imperfecta, type 23 (OMIM:620639, 1/5)
- PIK3R1 (phosphoinositide-3-kinase regulatory subunit 1): SHORT syndrome (OMIM:269880, 7/7); SHORT syndrome (ORPHA:3163, frequent)
- PLIN1 (perilipin 1): PLIN1-related familial partial lipodystrophy (OMIM:613877, 3/3)
- PMM2 (phosphomannomutase 2): PMM2-CDG (ORPHA:79318, occasional)
- POLD1 (DNA polymerase delta 1, catalytic subunit): mandibular hypoplasia-deafness-progeroid syndrome (OMIM:615381, 4/4)
- PPARG (peroxisome proliferator activated receptor gamma): PPARG-related familial partial lipodystrophy (OMIM:604367, 3/3); type 2 diabetes mellitus (OMIM:125853); PPARG-related familial partial lipodystrophy (ORPHA:79083, obligate)
- PPP1R3A (protein phosphatase 1 regulatory subunit 3A): type 2 diabetes mellitus (OMIM:125853)
- PTPN1 (protein tyrosine phosphatase non-receptor type 1): type 2 diabetes mellitus (OMIM:125853)
- RETN (resistin): type 2 diabetes mellitus (OMIM:125853)
- SCAPER (S-phase cyclin A associated protein in the ER): Bardet-Biedl syndrome (ORPHA:110, occasional)
- SCLT1 (sodium channel and clathrin linker 1): Bardet-Biedl syndrome (ORPHA:110, occasional)
- SDCCAG8 (SHH signaling and ciliogenesis regulator SDCCAG8): Bardet-Biedl syndrome (ORPHA:110, occasional)
- SLC12A3 (solute carrier family 12 member 3): Gitelman syndrome (ORPHA:358, occasional)
- SLC2A2 (solute carrier family 2 member 2): type 2 diabetes mellitus (OMIM:125853)
- SLC30A8 (solute carrier family 30 member 8): type 2 diabetes mellitus (OMIM:125853)
- SLC5A2 (solute carrier family 5 member 2): Familial renal glucosuria (ORPHA:69076)
- TCF7L2 (transcription factor 7 like 2): type 2 diabetes mellitus (OMIM:125853)
- TRIM32 (tripartite motif containing 32): Bardet-Biedl syndrome (ORPHA:110, occasional)
- TTC8 (tetratricopeptide repeat domain 8): Bardet-Biedl syndrome (ORPHA:110, occasional)
- WDPCP (WD repeat containing planar cell polarity effector): Bardet-Biedl syndrome (ORPHA:110, occasional)
- WRN (WRN RecQ like helicase): Werner syndrome (ORPHA:902, frequent)
- XRCC4 (X-ray repair cross complementing 4): short stature, microcephaly, and endocrine dysfunction (OMIM:616541)
- ZMPSTE24 (zinc metallopeptidase STE24): Hutchinson-Gilford progeria syndrome (ORPHA:740, frequent); Mandibuloacral dysplasia with type B lipodystrophy (ORPHA:90154, frequent)

Further genes annotated to more specific terms (14):
AGPAT2, APPL1, BLK, CEL, CIDEC, DCAF17, EIF2AK3, INS, KLF11, LEP, LEPR, MICU1, NOTCH3, PLAAT3

Phenotype: Insulin resistance
Increased resistance towards insulin, that is, diminished effectiveness of insulin in reducing blood glucose levels.
Identifier: HP:0000855
Synonyms: Body fails to respond to insulin
Parent terms: is a Abnormal glucose homeostasis
Child terms with annotated genes: Insulin-resistant diabetes mellitus (34)
